regulation of transcription by RNA polymerase I
Mus musculus, Gene Ontology annotations

Any process that modulates the frequency, rate or extent of transcription mediated by RNA polymerase I.

Identifier: GO:0006356
Synonyms: regulation of transcription from Pol I promoter; regulation of transcription from RNA polymerase I promoter
Parent terms: is a regulation of DNA-templated transcription
Regulates: regulates transcription by RNA polymerase I
Child terms with annotated genes: negative regulation of transcription by RNA polymerase I (10); positive regulation of transcription by RNA polymerase I (35); regulation of transcription of nucleolar large rRNA by RNA polymerase I (16); regulation of termination of RNA polymerase I transcription (1)
Aspect: biological process
Evidence codes: IBA biological aspect of ancestor; IEA electronic annotation; IMP mutant phenotype; ISO sequence orthology

Genes annotated directly (2):
- Prr7 (proline rich 7 (synaptic)): involved in, ISO; IEA
- Bnc1 (basonuclin zinc finger protein 1): acts upstream of or within, IMP (regulates transcription by RNA polymerase I) PMID:16624857 | involved in, IBA; IEA

Further genes annotated to more specific terms (43):
- Actr6 (ARP6 actin-related protein 6)
- Atf4 (activating transcription factor 4)
- Baz1b (bromodomain adjacent to zinc finger domain, 1B)
- Baz2a (bromodomain adjacent to zinc finger domain, 2A)
- Crebbp (CREB binding protein)
- Ddx11 (DEAD/H box helicase 11)
- Ddx21 (DExD box helicase 21)
- Dedd (death effector domain-containing)
- Dek (DEK proto-oncogene)
- Dhx33 (DEAH-box helicase 33)
- Eif2ak3 (eukaryotic translation initiation factor 2 alpha kinase 3)
- Erbb2 (erb-b2 receptor tyrosine kinase 2)
- Ercc6 (excision repair cross-complementing rodent repair deficiency, complementation group 6)
- Flna (filamin, alpha)
- Heatr1 (HEAT repeat containing 1)
- Ippk (inositol 1,3,4,5,6-pentakisphosphate 2-kinase)
- Lyar (Ly1 antibody reactive clone)
- Macroh2a1 (macroH2A.1 histone)
- Macroh2a2 (macroH2A.2 histone)
- Maf1 (MAF1 homolog, negative regulator of RNA polymerase III)
- Mars1 (methionine-tRNA synthetase 1)
- Mtor (mechanistic target of rapamycin kinase)
- Mybbp1a (MYB binding protein (P160) 1a)
- Myo1c (myosin IC)
- Nol11 (nucleolar protein 11)
- Nop53 (NOP53 ribosome biogenesis factor)
- Nucleolin (nucleolin multifunctional protein)
- Phf8 (PHD finger protein 8)
- Pih1d1 (PIH1 domain containing 1)
- Ppp1r15a (protein phosphatase 1, regulatory subunit 15A)
- Pwp1 (PWP1 homolog, endonuclein)
- Rasl11a (RAS-like, family 11, member A)
- Sf3b1 (splicing factor 3b, subunit 1)
- Sirt7 (sirtuin 7)
- Smarca4 (SWI/SNF related, matrix associated, actin dependent regulator of chromatin, subfamily a, member 4)
- Smarca5 (SNF2 related chromatin remodeling ATPase 5)
- Smarcb1 (SWI/SNF related BAF chromatin remodeling complex subunit B1)
- Ubtf (upstream binding transcription factor, RNA polymerase I)
- Ubtfl1 (upstream binding transcription factor, RNA polymerase I-like 1)
- Utp15 (UTP15 small subunit processome component)
- Wdr43 (WD repeat domain 43)
- Wdr75 (WD repeat domain 75)
- Zmpste24 (zinc metallopeptidase, STE24)
